presumptive iris
Mus musculus, Alliance of Genome Resources curated wild-type expression

Identifier: EMAPA:32807
Parent terms: part of eye
Aspect: anatomical structure

Genes expressed here (19):
- B130021B11Rik (RIKEN cDNA B130021B11 gene): (TS24, RNA in situ) PMID:19449303
- Bmp7 (bone morphogenetic protein 7): (TS24, RNA in situ) PMID:19449303
- Ccnd3 (cyclin D3): (TS24, RNA in situ) PMID:19449303
- Col2a1 (collagen, type II, alpha 1): (TS24, RNA in situ) PMID:9112989
- Cxcl12 (C-X-C motif chemokine ligand 12): (TS24, RNA in situ) PMID:23727298
- Cxcl14 (C-X-C motif chemokine ligand 14): (TS24, RNA in situ) PMID:23727298
- Gas1 (growth arrest specific 1): (TS24, RNA in situ) PMID:19449303
- Irs4 (insulin receptor substrate 4): (TS24, RNA in situ) PMID:19449303
- Ltbp1 (latent transforming growth factor beta binding protein 1): (TS24, RNA in situ) PMID:19449303
- Mdk (midkine): (TS24, RNA in situ) PMID:30825522
- Ninj1 (ninjurin 1): (TS24, RNA in situ) PMID:19449303
- Npnt (nephronectin): (TS24, RNA in situ) PMID:19449303
- Prkci (protein kinase C, iota): (TS24, RNA in situ) PMID:16931174
- Prkcz (protein kinase C, zeta): (TS24, RNA in situ) PMID:16931174
- Rhbdf1 (rhomboid 5 homolog 1): (TS24, RNA in situ) PMID:19449303
- Tcn2 (transcobalamin 2): (TS24, RNA in situ) PMID:19449303
- Tgfb2 (transforming growth factor, beta 2): (TS24, RNA in situ) PMID:19449303
- Tsc22d1 (TSC22 domain family, member 1): (TS24, RNA in situ) PMID:19449303
- Zic2 (zinc finger protein of the cerebellum 2): (TS24, RNA in situ) PMID:19449303
